Organism: Mus musculus
Source: CellMarker 2.0
Tissue: Brain
Condition: Glioblastoma

Marker genes (4):
- CD8: experiment (PMID 32764562)
- Entpd1 (ectonucleoside triphosphate diphosphohydrolase 1): experiment (PMID 32764562)
- Havcr2 (hepatitis A virus cellular receptor 2): reported as Tim3; experiment (PMID 32764562)
- Lag3 (lymphocyte-activation gene 3): experiment (PMID 32764562)

Cell type: Exhausted CD8+ T cell, Brain, Glioblastoma
Cell Ontology: CL:0000625
Papers: Immune phenotyping of diverse syngeneic murine brain tumors identifies immunologically distinct types. Nature communications 2020 (PMID 32764562)
